# promoter-enhancer loop anchoring activity

Organism: Sus scrofa
Source: Gene Ontology annotations
Aspect: molecular function
Evidence codes: IEA electronic annotation

Bridging together two cis-regulatory elements, colloquially referred to as promoters and/or enhancers, holding two loop anchors together to maintain a chromatin loop.

Genes annotated directly (2):
- AHDC1 (AT-hook DNA binding motif containing 1): enables, IEA
- MSL2 (MSL complex subunit 2): enables, IEA

Identifier: GO:0140585
Synonyms: enhancer-promoter loop anchoring activity
Parent terms: is a chromatin loop anchoring activity
